Set: Bilateral Deafness
Species: Homo sapiens
Database: Harmonizome dataset DisGeNET Gene-Phenotype Associations
Link: https://www.disgenet.org/browser/0/1/0/C3665473
Set type: phenotype
Association: gene-phenotype associations curated from genetic association studies
Measurement: genetic association by data aggregation from genome-wide association and other genetic association studies

Genes (19):
POLD1, SERAC1, CACNA1D, JAG1, SLC26A5, GJB3, CLDN14, OTOF, SMAD4, PAX3, PCDH15, PJVK, MITF, GJB2, AK2, TMTC2, BDNF, CDC14A, ESPN
